Organism: Homo sapiens
Source: ChEA3 tissue library, heart
Content: genes co-expressed with the factor in samples of this tissue

Co-expressed genes (300):
CSNK2A3 SLC24A4 EEF1DP7 ANKRD20A7P TPH1 PZP2P RP11-96L14.7 TRGV3 CTD-2666L21.1 LRRC77P RNASE7 MS4A15 HCAR3 CT62 AMZ1 UBE2L2 RP11-727A23.1 H1-12P CCDC13 YTHDF3 RP11-174O3.3 RPS9P1 RP11-184J23.2 RP11-206L10.8 LLNLF-187D8.1
RPL23AP53 KRT18P60 BPI LINC00674 UBE2Q2P16 UHRF2P1 SYNJ2BP-COX16 PTPN22 RSU1P3 LA16C-306E5.2 ABCB1 RRN3P2 RP11-507M3.1 CTD-3088G3.8 TPTE2P2 MISFA RP3-454G6.2 HSD17B13 BCAS1 MBL1P ZNF550 RPL13AP25 RP13-33H18.1 AC004381.8 AC093642.5
AKR1C8 MATN1 FGL1 HCG27 RP11-755J8.1 BP-2189O9.2 AF011889.5 ADAM20P1 BMS1P7 KCNJ13 RP11-506K19.1 GPR79P BP-2171C21.2 IL2RA RPL23AP34 PA2G4P4 AGAP14P RP11-236F9.2 LINC02881 OR2A1 MBLAC1 ZNF839P1 CCDC200 RP11-574E24.3 AC007283.4
TSTD3P BMS1P2 ZPR1P1 PARGP1 RP11-100G15.12 RPL23AP32 AC027682.1 RP11-111F5.5 BMS1P3 PPP1R42 PDXDC2P GOLGA8M ZFAT GUCY2C AC130709.1 PRSS51 RP11-274B21.13 SNX18P26 NYAP2 PKD2L2 TZMP1 RBBP4P2 MKRN3 CTD-2547E10.6 SUGT1P3
PKD1L3 XXBAC-BPG181B23.6 SCIMP ZBTB45P1 GS1-114I9.3 OR5BK1P RP11-382B18.5 OR7E126P HSFY2 RP11-472I20.5 CTD-2285G11.1 TAT TAS2R12P OR6U2P RP11-403I13.4 TRDC OR52H2P ACSM4 RP11-69H7.2 FAM25A SIGLEC22P SIGLEC11 PPP1R2P1 HMGB1P35 RP11-84A14.6
PGBD4P3 ARHGEF38 AC016582.2 CTC-295J13.3 AC144568.4 AP005242.1 UGT1A6 SAA2-SAA4 RP5-937E21.8 RP11-1036E20.7 ACOT6 RNF186 RP11-204M4.2 KRT13 DEFB109B CCDC179 XX-FW81066F1.2 HCG22 LRTM3 MUC22 ZNF267 CCDC196 LGALS17A RP11-213G2.1 RP11-407P15.1
RNASE3 RP11-295P9.13 SPTLC1P1 RP11-885B4.2 GLUD1P3 FAM238A MT1DP RP11-403I13.9 RP11-262H14.11 RP3-511B24.5 RP11-15B24.3 SMIM2 PFN1P3 BMS1P21 LINC03040 TSGA13 HMGN2P27 MRPS31P4 CTD-2313N18.7 RP11-346M5.1 RP11-343C2.7 RP11-381O7.3 RP11-1221G12.2 PIGBOS1 HNRNPA1P7
CPHL1P LY6D KRT6C F11 IGSF22 SRD5A2 RP11-73B2.6 SAA4 DEFB109D FAM91A3P SPDYE18 LRCOL1 CH17-385C13.2 CYP4F2 FAM25BP ALDH3B2 KIZ CYP4A26P IGKJ2 CDR1 MGAM2 DRC11L C3orf85 RPS21P4 ACSM5P1
KRT6A TMEM238L RP11-346J10.2 RP11-27I1.4 NUP210P3 PARP4P3 C4BPA AP002884.2 RP11-475I24.9 TMEM61 RP11-403P17.5 RP3-391O22.3 MEI4 BMS1P22 INHCAP SPINK7 RP11-131M6.1 SFTA3 AC005779.2 CTD-2207L17.1 FAM187B2P NBEAP1 ZNF705A PDE4DIPP4 PRYP3
RP11-353N4.5 DPYS BMS1P4 ESRRAP2 MUC5B AC018735.1 RP3-465N24.5 RPL23AP18 ENPP7P4 KRT6B ST13P15 ATP13A5 DMBT1 SEPTIN14P19 SLC25A24P1 H2BP1 ANKRD20A11P CC2D2B KRT4 RP11-17M15.2 GLUD1P2 FAM3D RP11-690I21.3 ERICH6 IL36RN
RP4-614O4.11 DPPA2P4 RP11-402G3.5 CCDC192 RP11-23J9.6 ZP3RP MRPL35P3 AC009120.3 PPP1R2P10 EEF1DP2 RP11-343C2.9 TEX12 HMGN2P35 GBP5 SCEL DEFB109A ANKRD20A5P VPS11 RP11-18B3.2 OFD1P6Y FTCDNL1 RP11-369J21.13 PDZK1P1 RPL23AP87 AGAP13P
RNASE2 RP11-141C7.2 AC000095.12 RP3-369A17.2 CYP2G1P RP11-495P10.10 ANTXRL PFN1P4 VDAC1P8 HNRNPCP3 OR8T1P ULK4P2 CH17-478G19.2 RP11-497H16.7 CEP164P1 AC090958.5 RP11-553K23.2 TRGV2 ADAM20 AC010642.2 TEX21P TRGV1 UGT2B10 RP11-64C12.3 ALX3

Transcription factor: ZNF727 (zinc finger protein 727)
